# gabaergic

Organism: Homo sapiens
Source: Harmonizome dataset GeneRIF Biological Term Annotations
Set type: biological term
Association: gene-biological term associations from literature-supported statements describing functions of genes
Measurement: association by literature curation

Genes (53):
GABRA1, NTRK2, TGFB3, DISC1, GRIP1, ARHGEF9, SLC12A2, NLGN2, KMT2A, DRD4, WNK2, GSK3B, SLC12A5, GABRG1, CDH1, SST, GABRA5, GABRG2, SLC17A6, ADAM10, MAPK3, NR2F2, GABRB3, CAPN1, CHRNA4,
SLC32A1, GAD1, APP, ARX, GRM1, AMD1, SNCA, HTR1A, GABRA3, ABAT, HTR6, GRIA3, NRG1, RELN, APOE, RAC1, AP3M2, SLC6A15, PVALB, CA7, DBI, DNMT1, SLC17A7, TPH2, IL2,
GABBR2, GPHN, CALB1
